# cardiac muscle contraction (GO:0060048)

Organism: Homo sapiens
Source: miEAA, GO Annotations indirect mature

microRNAs (359):
hsa-miR-599, hsa-miR-5011-5p, hsa-miR-6846-3p, hsa-miR-548aj-3p, hsa-miR-3132, hsa-miR-769-5p, hsa-miR-548j-3p, hsa-miR-4537, hsa-miR-548aq-3p, hsa-miR-4465, hsa-miR-548bb-3p, hsa-miR-410-3p, hsa-miR-4632-3p, hsa-miR-4659b-3p, hsa-miR-4441, hsa-miR-520g-3p, hsa-miR-153-5p, hsa-miR-4766-5p, hsa-miR-4525, hsa-miR-6748-3p, hsa-miR-4659a-3p, hsa-miR-4742-5p, hsa-miR-197-3p, hsa-miR-4650-3p, hsa-miR-6825-5p,
hsa-miR-4770, hsa-miR-1253, hsa-miR-4446-3p, hsa-miR-3139, hsa-let-7i-3p, hsa-miR-548ae-3p, hsa-miR-6088, hsa-miR-8068, hsa-miR-31-5p, hsa-miR-6715b-5p, hsa-miR-3150b-3p, hsa-miR-19b-1-5p, hsa-miR-4708-3p, hsa-miR-7847-3p, hsa-miR-5585-3p, hsa-miR-8064, hsa-miR-6847-5p, hsa-miR-4775, hsa-miR-92a-3p, hsa-miR-1976, hsa-miR-4784, hsa-miR-8055, hsa-miR-4421, hsa-miR-4489, hsa-miR-100-3p,
hsa-miR-767-5p, hsa-miR-1296-3p, hsa-miR-297, hsa-miR-4516, hsa-miR-4795-5p, hsa-miR-8057, hsa-miR-4455, hsa-miR-181d-5p, hsa-miR-4652-3p, hsa-miR-6867-5p, hsa-miR-548ah-3p, hsa-miR-302d-5p, hsa-miR-708-5p, hsa-miR-4668-3p, hsa-miR-765, hsa-miR-4269, hsa-miR-223-5p, hsa-miR-122-5p, hsa-miR-19b-2-5p, hsa-miR-192-5p, hsa-miR-3924, hsa-miR-185-5p, hsa-miR-155-5p, hsa-miR-513c-3p, hsa-miR-3160-5p,
hsa-miR-5001-5p, hsa-miR-6814-5p, hsa-miR-136-3p, hsa-miR-4690-3p, hsa-miR-190a-3p, hsa-miR-548h-3p, hsa-miR-1281, hsa-miR-4665-5p, hsa-miR-4746-3p, hsa-miR-509-5p, hsa-miR-103a-2-5p, hsa-miR-128-3p, hsa-miR-4722-5p, hsa-miR-199a-5p, hsa-miR-139-5p, hsa-miR-133a-3p, hsa-miR-3912-3p, hsa-miR-7110-3p, hsa-miR-892a, hsa-miR-4692, hsa-miR-28-5p, hsa-miR-19a-3p, hsa-miR-650, hsa-miR-4711-5p, hsa-miR-500b-3p,
hsa-let-7f-1-3p, hsa-miR-6804-5p, hsa-miR-7855-5p, hsa-miR-6514-5p, hsa-miR-1286, hsa-miR-548z, hsa-miR-146a-3p, hsa-miR-5699-3p, hsa-miR-582-3p, hsa-miR-338-3p, hsa-miR-567, hsa-miR-6832-5p, hsa-miR-125a-5p, hsa-miR-4524b-3p, hsa-miR-4647, hsa-miR-548x-3p, hsa-miR-3148, hsa-miR-3622a-5p, hsa-miR-5703, hsa-miR-3187-3p, hsa-miR-2052, hsa-miR-873-5p, hsa-miR-6888-5p, hsa-miR-148b-3p, hsa-miR-4426,
hsa-miR-373-3p, hsa-miR-5582-5p, hsa-miR-7111-5p, hsa-miR-4262, hsa-miR-6749-3p, hsa-miR-6752-3p, hsa-miR-6801-3p, hsa-miR-2113, hsa-miR-210-3p, hsa-miR-2467-3p, hsa-miR-4731-5p, hsa-miR-6761-3p, hsa-miR-4676-5p, hsa-miR-92b-3p, hsa-miR-507, hsa-miR-16-5p, hsa-miR-25-3p, hsa-miR-147a, hsa-miR-3679-5p, hsa-miR-302b-5p, hsa-miR-590-3p, hsa-miR-4282, hsa-miR-6873-3p, hsa-miR-411-5p, hsa-miR-203a-3p,
hsa-miR-197-5p, hsa-miR-4294, hsa-miR-512-3p, hsa-miR-548ac, hsa-miR-26a-5p, hsa-miR-548d-3p, hsa-miR-569, hsa-miR-4755-3p, hsa-miR-6818-5p, hsa-miR-4781-3p, hsa-miR-3155b, hsa-miR-10a-5p, hsa-miR-3973, hsa-miR-3198, hsa-miR-3978, hsa-miR-23b-3p, hsa-miR-150-5p, hsa-miR-6739-5p, hsa-miR-1825, hsa-miR-375-3p, hsa-miR-1228-3p, hsa-miR-155-3p, hsa-miR-490-5p, hsa-miR-1205, hsa-miR-4710,
hsa-miR-127-3p, hsa-miR-5190, hsa-miR-1185-5p, hsa-miR-3155a, hsa-miR-501-5p, hsa-miR-6778-5p, hsa-miR-557, hsa-miR-657, hsa-miR-32-5p, hsa-miR-4257, hsa-miR-574-5p, hsa-miR-6785-3p, hsa-miR-6826-3p, hsa-miR-494-3p, hsa-miR-1289, hsa-miR-6822-3p, hsa-miR-4443, hsa-miR-5693, hsa-miR-6795-3p, hsa-miR-218-5p, hsa-miR-129-5p, hsa-miR-548s, hsa-miR-181b-5p, hsa-miR-1275, hsa-miR-20b-3p,
hsa-let-7c-5p, hsa-miR-3605-5p, hsa-miR-296-3p, hsa-miR-9-3p, hsa-miR-1305, hsa-miR-4471, hsa-miR-642a-3p, hsa-miR-6810-3p, hsa-miR-6755-5p, hsa-miR-3613-3p, hsa-miR-4270, hsa-miR-548c-3p, hsa-miR-4691-5p, hsa-miR-19a-5p, hsa-miR-4492, hsa-miR-1827, hsa-miR-10b-5p, hsa-miR-4768-3p, hsa-miR-181a-5p, hsa-miR-548am-3p, hsa-miR-4778-3p, hsa-miR-4283, hsa-miR-4640-3p, hsa-miR-199b-5p, hsa-miR-4668-5p,
hsa-miR-6733-3p, hsa-miR-6870-5p, hsa-miR-8082, hsa-miR-3124-3p, hsa-miR-4534, hsa-miR-4714-3p, hsa-miR-328-3p, hsa-miR-133b, hsa-miR-6516-5p, hsa-miR-4299, hsa-miR-145-3p, hsa-miR-7113-3p, hsa-miR-340-5p, hsa-miR-4662b, hsa-miR-7975, hsa-miR-26b-5p, hsa-miR-4530, hsa-miR-6831-3p, hsa-miR-4639-3p, hsa-miR-520h, hsa-miR-99a-5p, hsa-miR-6733-5p, hsa-miR-6895-3p, hsa-miR-6825-3p, hsa-miR-4309,
hsa-miR-3686, hsa-miR-4435, hsa-miR-6511a-5p, hsa-miR-141-3p, hsa-miR-6792-3p, hsa-miR-144-3p, hsa-miR-642b-3p, hsa-miR-384, hsa-miR-143-3p, hsa-miR-6499-3p, hsa-miR-6727-3p, hsa-miR-17-5p, hsa-miR-6817-3p, hsa-miR-637, hsa-miR-6794-3p, hsa-miR-1288-3p, hsa-miR-214-3p, hsa-miR-3151-5p, hsa-miR-6875-3p, hsa-miR-4279, hsa-miR-484, hsa-miR-561-3p, hsa-miR-124-3p, hsa-miR-6124, hsa-miR-497-5p,
hsa-miR-1297, hsa-miR-4732-5p, hsa-miR-181c-5p, hsa-miR-5010-3p, hsa-miR-4514, hsa-miR-513a-3p, hsa-miR-6085, hsa-miR-335-3p, hsa-miR-3163, hsa-miR-4418, hsa-miR-4434, hsa-miR-1910-3p, hsa-miR-4446-5p, hsa-miR-6086, hsa-miR-377-5p, hsa-miR-575, hsa-miR-6828-3p, hsa-miR-6823-5p, hsa-miR-1233-5p, hsa-miR-4524a-3p, hsa-miR-21-5p, hsa-miR-6776-5p, hsa-miR-7106-5p, hsa-miR-4743-3p, hsa-miR-4683,
hsa-miR-6747-3p, hsa-miR-1-3p, hsa-miR-4708-5p, hsa-miR-761, hsa-miR-509-3-5p, hsa-miR-211-3p, hsa-miR-23c, hsa-miR-625-5p, hsa-miR-3153, hsa-miR-593-5p, hsa-miR-100-5p, hsa-miR-335-5p, hsa-miR-4423-3p, hsa-miR-455-3p, hsa-miR-3161, hsa-miR-3606-3p, hsa-miR-500a-5p, hsa-miR-4281, hsa-miR-4505, hsa-miR-3612, hsa-miR-34a-5p, hsa-miR-185-3p, hsa-miR-511-3p, hsa-miR-6778-3p, hsa-miR-6754-5p,
hsa-miR-5571-3p, hsa-miR-8059, hsa-miR-7-5p, hsa-miR-130a-5p, hsa-miR-3137, hsa-let-7g-3p, hsa-miR-4701-5p, hsa-miR-762, hsa-miR-9500, hsa-miR-588, hsa-miR-3135a, hsa-miR-186-3p, hsa-miR-4498, hsa-miR-760, hsa-miR-1225-3p, hsa-miR-5685, hsa-let-7b-5p, hsa-miR-3619-5p, hsa-miR-6071, hsa-miR-6756-3p, hsa-miR-5787, hsa-miR-652-3p, hsa-miR-4722-3p, hsa-miR-4699-3p, hsa-miR-3685,
hsa-miR-3174, hsa-miR-1233-3p, hsa-miR-23a-3p, hsa-miR-422a, hsa-miR-4723-5p, hsa-miR-5698, hsa-miR-4716-5p, hsa-miR-5010-5p, hsa-miR-194-3p
